Organism: Homo sapiens
Source: Enrichr library Jensen DISEASES
Set type: genes associated with a disease
Resource: http://diseases.jensenlab.org/

Genes (15):
- ADGRG3 (adhesion G protein-coupled receptor G3)
- CAPSL (calcyphosine like)
- CD300E (CD300e molecule)
- COXFA4L3 (cytochrome c oxidase associated subunit FA4L3)
- FPR1 (formyl peptide receptor 1)
- LSM6 (LSM6 homolog, U6 small nuclear RNA and mRNA degradation associated)
- P2RY8 (P2Y receptor family member 8)
- PCGF5 (polycomb group ring finger 5)
- PDCD11 (programmed cell death 11)
- PHF6 (PHD finger protein 6)
- RAB24 (RAB24, member RAS oncogene family)
- RIPOR2 (RHO family interacting cell polarization regulator 2)
- RPL5 (ribosomal protein L5)
- SEC14L1 (SEC14 like lipid binding 1)
- SLF2 (SMC5/6 complex localization factor 2)

Gene list: interleukin-7 receptor alpha deficiency
